Set: CD8+ Tcells
Species: Homo sapiens
Database: Enrichr library Human Gene Atlas
Set type: genes expressed above or below average in a tissue or tissue sample
Resource: http://biogps.org/downloads/

Genes (599):
ABCA5, ABCC10, ABLIM1, ACAD8, ACAP1, ACTR5, ADAMTS10, ADAT1, ADD3, ADPRM, AEBP2, AGA, AGK, AHSA2P, ALG13, ANGEL2, ANKFY1, ANKRD11, ANKRD12, ANKRD17, ANKRD36, ANKRD36B, ANKRD42, ANKZF1, AP1G2,
AP4B1, API5, APOL3, ARAP2, ARHGAP12, ARHGAP4, ARHGAP45, ARHGEF1, ARL4C, ARSG, ASTE1, ASXL1, ATAD2B, ATF2, ATF7IP, ATG16L1, ATM, ATP11B, ATP8B2, ATP9B, ATR, ATXN7, BCL11B, BDP1, BICDL1,
BICRAL, BIRC6, BMAL1, BOD1L1, BPTF, BRD9, BTBD8, BTN2A1, BTN3A1, BTN3A2, BTN3A3, C11orf21, CA5BP1, CABIN1, CAMK4, CAPN7, CASD1, CASP4, CASP8, CASP8AP2, CBLB, CBR4, CCDC14, CCDC88B, CCL5,
CCNL2, CCNT2, CCR5, CD2, CD27, CD28, CD3D, CD3E, CD3G, CD6, CD69, CD8A, CD8B, CD96, CDC16, CDC25B, CDC42SE2, CDK10, CDK11A, CDK12, CDK13, CDK5RAP3, CELF2, CEP85L, CHD3,
CHMP7, CLEC2D, CLIP4, CLK1, CLK2, CLK4, CLUHP3, COG2, COL16A1, CPXM1, CRBN, CREBZF, CRTAM, CRTC2, CTC1, CTSW, CXCR4, CYLD, CYTH1, DAXX, DCAF5, DCP1A, DCUN1D4, DEF6, DENND1C,
DENND2D, DENND4A, DFFB, DGKA, DIDO1, DMAC1, DNAH7, DNAJB1, DNMBP, DOCK10, DPH5, DUS1L, DUSP2, DYRK2, E4F1, EDEM3, EDRF1, EEIG1, EIF3A, EIF4A1, EML3, EML4, ENGASE, ENTPD4, EOMES,
EP400, ERAP1, ERAP2, ERCC5, ERCC6L2, ESCO1, ESYT1, ETS1, EVL, EXOSC10, FAM117B, FAM193B, FAM78A, FBXL17, FBXO38, FHIP2A, FLI1, FLJ10213, FLJ23042, FLT3LG, FLYWCH1, FMR1, FNBP4, FOXJ3, FUBP1,
FYN, GBP1, GBP4, GBP5, GCNA, GIMAP2, GIMAP5, GIMAP6, GIN1, GOLGA1, GOLGA8A, GOLGA8B, GPATCH1, GPR155, GPR171, GRAMD1A, GRAP2, GSDMB, GTPBP10, GVINP1, GZMK, H2BC8, HECA, HELZ, HERC4,
HERPUD2, HEXA, HINFP, HLA-F, HNRNPA1, HNRNPA3, HNRNPD, HNRNPH1, HNRNPL, HSF2, IKBKB, IKBKE, IKZF1, IKZF5, IL11RA, IL16, IL2RG, IL32, IL7R, INPP4A, INPP4B, INPP5B, INTS15, IRAK4, IRF3,
ITGA4, ITGAL, ITK, ITPR3, JADE2, KCNH2, KDM2A, KDM5A, KDM6A, KDM7A, KLF12, KLHL28, KLRB1, KLRG1, KLRK1, KMT2A, KRIT1, L3MBTL3, LAG3, LAX1, LCK, LCP2, LDLRAP1, LEPROTL1, LGALS8,
LINS1, LIPI, LIPT1, LOC100127972, LOC100286937, LOC126917, LOC168850, LOC197135, LOC282997, LOC374443, LOC391257, LOC441383, LOC728855, LOC93622, LONP2, LPAR2, LRCH3, LRRC37A2, LRRC37A3, LRRN3, LSG1, LTO1, LY9, LYAR, MALT1,
MAN2C1, MAP3K7, MAPKAPK5-AS1, MARCHF6, MARCHF9, MAU2, MAX, MBNL1, MCM3AP, MED15, MED23, MED6, METTL3, METTL4, MFSD8, MGA, MGAT4A, MGC15634, MLLT3, MLXIP, MMS19, MON2, MPHOSPH8, MRI1, MRPS21,
MSL3, MTERF4, MTREX, MTRF1, MUS81, MYBL1, MYCBP2, N4BP2L2, NAA16, NACA, NBR2, NCOR1, NDST2, NDUFB8, NELL2, NFATC2IP, NFATC3, NFRKB, NIPBL, NKTR, NLRC3, NLRC5, NLRP1, NMT2, NOSIP,
NOTCH2, NPAT, NPHP3, NRF1, NSUN5, NSUN5P1, NSUN5P2, NUMA1, NUP210, NXPE3, OGA, OGT, OXLD1, P2RY8, PAG1, PAN2, PARP14, PARP8, PASK, PAXX, PBX4, PBXIP1, PCED1B, PCF11, PCNX1,
PCNX2, PCSK7, PCYOX1L, PDCD4, PDE3B, PDE7A, PEX1, PGGHG, PHF11, PHF3, PHYKPL, PIK3CA, PIK3IP1, PIK3R1, PLCG1, PNISR, POLG2, PPIL2, PPIL4, PPP1R2, PPP2R5C, PPP3CC, PPP4R3A, PPP4R3B, PPWD1,
PRKCQ, PRKD3, PRMT2, PRP4K, PRPF3, PRPF38B, PRRC2B, PRRC2C, PRUNE1, PSD4, PSPC1, PTPRCAP, RAB43, RACK1, RAPGEF6, RASA2, RASAL3, RASGRF2, RASGRP1, RASGRP2, RBL2, RBM25, RBM26, RBM48, RCOR3,
RELCH, REPS1, RESF1, REX1BD, RGS14, RHOH, RHOT2, RICTOR, RIGI, RIPK1, RNF125, RORA, RPL10, RPL22, RPL3, RPS6KA3, RRN3P1, RSAD1, RSBN1, RSRC2, RSRP1, RUFY2, RUNX1-IT1, SDR39U1, SEC31B,
SECISBP2, SEMA4D, SEMA4F, SENP7, SEPTIN1, SEPTIN6, SETD2, SETD4, SF3B1, SFI1, SFPQ, SGSM2, SH2B1, SH2D1A, SH2D3C, SHFL, SHPRH, SIGIRR, SIRPG, SKAP1, SLAMF6, SLC26A11, SLC38A1, SLC7A6, SLFN5,
SMARCA2, SMCHD1, SMYD4, SNHG12, SNRK, SNRNP200, SNRPN, SON, SP110, SP140L, SPG7, SPOCK2, SPSB3, SRSF10, SRSF11, ST3GAL1, STAG3L1, STAT1, STAT4, STAT5B, STK10, STK17A, STK38, STX16, STX2,
SYNE1, SYNE2, SYNRG, SZT2, TAF1D, TAF3, TAFAZZIN, TAP2, TARDBP, TARP, TBC1D10A, TCF7, TCHP, TCOF1, TECPR1, TENT2, THEMIS, THOC2, TIA1, TIGIT, TMC6, TMEM175, TMEM259, TMEM41B, TMEM44,
TMEM50B, TMEM63A, TNFRSF25, TNIK, TNRC6C, TP53I13, TPP2, TRA, TRA2A, TRAC, TRAF3IP3, TRAF5, TRANK1, TRAPPC10, TRAV8-3, TRIM14, TRIM27, TRIM52, TRIM56, TRMT1, TRMT13, TRMT2B, TRMU, TRPM7, TRRAP,
TSPAN32, TTC13, TTC14, TUBGCP6, TUG1, TUT4, TXK, TXLNGY, U2SURP, UBA7, UBE2G2, UBR1, UBR2, UBTF, UBXN4, UHRF2, URI1, USP20, USP24, USP34, UXS1, VPS13B, VPS13C, VPS37A, WDR20,
WDR37, WDR59, WIPF1, WWP1, XIST, YJU2B, YPEL2, YTHDC2, ZBED5, ZBTB11, ZBTB14, ZBTB25, ZBTB40, ZC3HAV1, ZDHHC6, ZFAND6, ZFC3H1, ZFP90, ZMYM6, ZNF12, ZNF136, ZNF18, ZNF195, ZNF202, ZNF217,
ZNF224, ZNF264, ZNF266, ZNF292, ZNF335, ZNF337, ZNF37BP, ZNF420, ZNF429, ZNF430, ZNF44, ZNF500, ZNF546, ZNF559, ZNF586, ZNF700, ZNF721, ZNF75D, ZNF767P, ZNF786, ZNF83, ZNF836, ZRSR2, ZZEF1
